Organism: Homo sapiens
Source: Enrichr library BioPlex 2017
Set type: proteins that physically interact with the named protein or belong to its complex
Resource: http://bioplex.hms.harvard.edu/

Genes (15):
SERPINB4 PPL S100A7A IGKC UGT1A9 OS9 CALML5 CRABP2 IVL UGT1A7 IGHG1 A2ML1 MANEA LCN2 KLK10

Set: UGT1A10
